HS281T
Homo sapiens, Harmonizome dataset CCLE Cell Line Gene Mutation Profiles

Set type: cell line
Association: gene-cell line associations by mutation of gene in cell line
Measurement: gene mutation by hybrid capture sequencing

Genes (83):
MAML3, TP63, RBBP8, EPHB6, TRPS1, COL18A1, DYRK1A, EP300, PDCD11, RPTOR, AKAP12, DNAH8, GUCY2C, GRIA3, TMEM123, DUSP6, DSTYK, AKAP9, TRIB1, FN1, NR1H2, ALPK2, MMP8, HIF1A, NEK3,
TNRC6B, ADGRG4, CLTCL1, CREB3L2, RBPJ, MAF, PRKDC, CEP43, FGFR3, ADAM28, EGF, IGF1R, COQ8A, PMS1, CACNB2, TLK1, OBSCN, DDR2, TRIM33, NLRP3, KLK7, PEAK1, NCAM1, GCNT2, NPR1,
ITPR2, RECQL4, ACACA, MLLT3, HNF1A, MAP3K14, MAP3K7, NPM1, EPHA6, CDK11B, TTN, KDM6A, EDN1, ETV1, FLNA, ILK, MAPKBP1, COL3A1, MECOM, VEGFC, DLC1, PGR, AAK1, PAX3, MCM3AP-AS1,
MAP3K1, DACH1, AURKC, EIF4E, ALPK1, PTPN22, RAPGEF2, STK33
